Organism: Mus musculus
Source: Gene Ontology annotations
Aspect: biological process
Evidence codes: IBA biological aspect of ancestor; IDA direct assay; IEA electronic annotation; IMP mutant phenotype; ISO sequence orthology; ISS sequence or structural similarity

Genes annotated directly (12):
- Adra2b: involved in, ISO
- Adra1a: acts upstream of or within, IDA (has input Ptk2) PMID:27994061
- Drd4 (dopamine receptor D4): involved in, IEA
- Adra2a: involved in, IEA; ISO
- Pde4d (phosphodiesterase 4D, cAMP specific): involved in, ISO
- Akap13 (A kinase anchor protein 13): involved in, ISS; ISO
- Adrb2: involved in, IEA; ISO
- Kcnq1 (potassium voltage-gated channel, subfamily Q, member 1): involved in, IMP PMID:17597584
- Zdhhc21 (zinc finger, DHHC domain containing 21): involved in, IMP PMID:26715683
- Gpr88 (G-protein coupled receptor 88): involved in, IEA
- Adra2c: involved in, IEA; ISO
- Lmbrd2 (LMBR1 domain containing 2): involved in, ISS; IBA; IEA; ISO

Further genes annotated to more specific terms (11):
Adra1d, Adcy9, Plcb1, Adrb3, Gpr101, Rapgef2, Adra1b, Drd5, Adrb1, Pln, Gnas

GO term: adrenergic receptor signaling pathway
A G protein-coupled receptor signaling pathway initiated by a ligand binding to an adrenergic receptor on the surface of a target cell, and ending with the regulation of a downstream cellular process.
Identifier: GO:0071875
Synonyms: adrenergic receptor signalling pathway; adrenoceptor signaling pathway
Parent terms: is a G protein-coupled receptor signaling pathway
Child terms with annotated genes: adenylate cyclase-activating adrenergic receptor signaling pathway (13); adenylate cyclase-inhibiting adrenergic receptor signaling pathway (4); phospholipase C-activating adrenergic receptor signaling pathway (3)
